Organism: Caenorhabditis elegans
Source: Gene Ontology annotations
Aspect: molecular function
Evidence codes: IBA biological aspect of ancestor

Genes annotated directly (1):
- pigv-1 (GPI mannosyltransferase pigv-1): enables, IBA

GO term: dol-P-Man:Man(1)GlcN-acyl-PI alpha-1,6-mannosyltransferase activity
Catalysis of the transfer of an alpha-D-mannosyl residue from dolichol-P-mannose to Man(1)-GlcN-acyl-PI, forming an alpha-(1->6)-D-mannosyl-D-mannose linkage. This transfers the second mannose to the GPI precursor.
Identifier: GO:0120563
Synonyms: glycosylphosphatidylinositol-mannosyltransferase II activity; GPI-MT-II activity
Parent terms: is a alpha-1,6-mannosyltransferase activity; is a GPI mannosyltransferase activity
